Gene set: PMC3205681__F2
Species: Homo sapiens
Database: Harmonizome dataset PFOCR Pathway Figure Associations 2024
Description: Post-translational modifications (PTMs) of transcription factors (Pathway Figure Optical Character Recognition, )
Study: PMC3205681
Link: https://pfocr.wikipathways.org/figures/PMC3205681__F2.html
Set type: pathway
Association: protein-pathway associations extracted from figures in published literature
Measurement: association by literature curation

Genes (7):
VILL, OGA, TRA, SRI, RHD, MAFA, OGT
